Organism: Mus musculus
Source: miEAA, miRPathDB GO Biological process mature

microRNAs (2):
mmu-miR-142a-5p, mmu-miR-186-5p

microRNA set: regulation of microtubule polymerization
